Organism: Mus musculus
Source: miEAA, miRTarBase mature

microRNAs (1):
- mmu-miR-541-5p

microRNA set: Atg13
